Organism: Homo sapiens
Source: Rat Genome Database disease ontology annotations
Further genes annotated only to more specific terms: 514
Evidence codes: EXP inferred from experiment; IAGP association of genotype and phenotype; ISS sequence or structural similarity

Genes annotated directly (12):
- SCN8A (sodium voltage-gated channel alpha subunit 8): IAGP from ClinVar PMID:25741868
- ZNF423 (zinc finger protein 423): ISS from MouseDO
- PTF1A (pancreas associated transcription factor 1a): EXP from CTD PMID:15543146
- ZEB2 (zinc finger E-box binding homeobox 2): EXP from CTD PMID:29326173
- AHI1 (Abelson helper integration site 1): EXP from CTD PMID:20371615
- MED12 (mediator complex subunit 12): IAGP from ClinVar PMID:25741868
- BCL11A (BCL11 transcription factor A): IAGP from ClinVar
- ARHGEF9 (Cdc42 guanine nucleotide exchange factor 9): IAGP from ClinVar
- NOS1 (nitric oxide synthase 1): EXP from CTD PMID:25511929
- TINF2 (TERF1 interacting nuclear factor 2): EXP from CTD PMID:18252230
- RPGRIP1L (RPGRIP1 like): EXP from CTD PMID:17558407
- CASK (calcium/calmodulin dependent serine protein kinase): EXP from CTD PMID:19165920

Disease: cerebellar disease
A brain disease that is characterized by damage to brain substance located in cerebellum; has symptom ataxia, has symptom dysarthria, and has symptom cerebellar cognitive affective syndrome.
Identifier: DOID:2786
Synonyms: cerebellar diseases; Cerebellar Disorder; cerebellar disorders; Cerebellar Dysfunction; Cerebellar Dysfunctions; Cerebellar Syndrome
Parent terms: is a brain disease
Child terms with annotated genes: L-2-hydroxyglutaric aciduria (1); Joubert syndrome (85); pontocerebellar hypoplasia (28); cerebellar hypoplasia (80); leukodystrophy and cerebellar atrophy (1); Dandy-Walker syndrome (47); Neurodevelopmental Disorder with Hypotonia and Cerebellar Atrophy, with or without Seizures (1); Cerebellar Neoplasms (3); PORETTI-BOLTSHAUSER SYNDROME (1); Cerebellar, Ocular, Craniofacial, and Genital Syndrome (1); Glycosylphosphatidylinositol Biosynthesis Defect 15 (1); primary cerebellar degeneration (347)
